Organism: Homo sapiens
Source: Orphanet rare diseases and associated genes

Associated genes (1):
- F5 (coagulation factor V): disease-causing germline mutation(s)

Disease: Congenital factor V deficiency
Congenital factor V deficiency is an inherited bleeding disorder due to reduced plasma levels of factor V (FV) and characterized by mild to severe bleeding symptoms.
Identifier: ORPHA:326
Parent terms: is a Rare hemorrhagic disorder due to a constitutional coagulation factors defect
